Organism: Mus musculus
Source: CellMarker 2.0
Tissue: Serum
Condition: normal

Marker genes (3):
- Retnla (resistin like alpha): experiment (PMID 24280370)
- Arginase-1: experiment (PMID 24280370)
- MHC class II: experiment (PMID 24280370)

Cell type: Alternative macrophage, Serum
Cell Ontology: CL:0000235
Papers: The role of classical and alternative macrophages in the immunopathogenesis of herpes simplex virus-induced inflammation in a mouse model. Journal of dermatological science 2013 (PMID 24280370)
